Organism: Homo sapiens
Source: miEAA, miRTarBase mature

microRNAs (10):
hsa-miR-198 hsa-miR-4726-3p hsa-miR-1199-3p hsa-miR-329-3p hsa-miR-1324 hsa-miR-4632-3p hsa-miR-362-3p hsa-miR-500b-3p hsa-miR-589-3p hsa-miR-1908-3p

microRNA set: ARHGAP27
